Transcription factor: BARD1 (BRCA1 associated RING domain 1)
Species: Homo sapiens
Database: TFLink, small- and large-scale evidence

Targets (1):
ESR1
